tubular aggregate myopathy 2
Xenopus tropicalis, Alliance of Genome Resources disease annotations

A myopathy that is characterized by the presence of tubular aggregates in myofibrils and has material basis in heterozygous mutation in the ORAI1 gene on chromosome 12q24.

Identifier: DOID:0080686
Synonyms: TAM2
Parent terms: is a autosomal dominant disease; is a Tubular Aggregate Myopathies
Evidence codes: IEA electronic annotation

Associated genes (1):
- orai1 (ORAI calcium release-activated calcium modulator 1): implicated via orthology, IEA based on ORAI1 (Hsa), Orai1 (Mmu)
